monoacylglycerol biosynthetic process
Dictyostelium discoideum, Gene Ontology annotations

The chemical reactions and pathways resulting in the formation of monoacylglycerol, any ester of glycerol in which any one of its hydroxyl groups has been acylated with a fatty acid, the other being non-esterified.

Identifier: GO:0006640
Synonyms: monoacylglycerol anabolism; monoacylglycerol biosynthesis; monoacylglycerol formation; monoacylglycerol synthesis; monoglyceride biosynthesis; monoglyceride biosynthetic process
Parent terms: is a monoacylglycerol metabolic process; is a acylglycerol biosynthetic process
Aspect: biological process
Evidence codes: ISS sequence or structural similarity

Genes annotated directly (2):
- dgat2 (diacylglycerol O-acyltransferase 2): involved in, ISS
- dgat1 (diacylglycerol O-acyltransferase 1): involved in, ISS
